Set: astrocyte development
Species: Homo sapiens
Database: Harmonizome dataset GO Biological Process Annotations 2023
Description: The process aimed at the progression of an astrocyte over time, from initial commitment of the cell to a specific fate, to the fully functional differentiated cell. An astrocyte is the most abundant type of glial cell. Astrocytes provide support for neurons and regulate the environment in which they function. (Gene Ontology, GO_0014002)
Link: http://amigo.geneontology.org/amigo/term/GO_0014002
Set type: biological process
Association: gene-biological process associations from curated gene annotations
Measurement: association by literature curation

Genes (16):
AGER, APP, C1QA, C5AR1, CDK6, CNTF, DLL1, EIF2B5, IFNG, IFNGR1, MAPT, NF1, PSEN1, S100A9, TNF, TREM2
